Set: GOBP_INTERLEUKIN_4_MEDIATED_SIGNALING_PATHWAY
Species: Mus musculus
Database: MSigDB 2026.2.Mm, GO biological process
Description: interleukin-4-mediated signaling pathway
Exact source: GO:0035771

Members (13):
Cd300lf Cd40 Cd83 Il2rg Il4 Il4ra Jak1 Jak3 Parp14 Ptpn2 Ptprc Stat5a Stat6
